# negative regulation of cholesterol biosynthetic process

Organism: Xenopus laevis
Source: Gene Ontology annotations
Aspect: biological process
Evidence codes: IEA electronic annotation

Any process that stops, prevents, or reduces the frequency, rate or extent of the chemical reactions and pathways resulting in the formation of cholesterol.

Genes annotated directly (1):
- erlin2.S (ER lipid raft associated 2 S homeolog): acts upstream of or within, IEA

Identifier: GO:0045541
Synonyms: down regulation of cholesterol biosynthetic process; down-regulation of cholesterol biosynthetic process; downregulation of cholesterol biosynthetic process; negative regulation of cholesterol anabolism; negative regulation of cholesterol biosynthesis; negative regulation of cholesterol formation
Parent terms: is a regulation of cholesterol biosynthetic process; is a negative regulation of cholesterol metabolic process; is a negative regulation of sterol biosynthetic process; is a negative regulation of alcohol biosynthetic process
Regulates: negatively regulates cholesterol biosynthetic process
